Curated Gene Ontology annotations of one organism
Evidence codes: ISS sequence or structural similarity

ferredoxin-NAD+ reductase activity (molecular function, GO:0008860)
- tecA4 (Chlorobenzene dioxygenase, ferredoxin reductase component): enables, ISS

Organism: Cupriavidus sp. PS12
